Life stage: 434 min post first-cleavage Ce
Species: Caenorhabditis elegans
Database: WormBase development annotations
Description: The time period encompassing the 434th minute post first cleavage at 20 Centigrade with respect to Sulston's lineage tree.
Identifier: WBls:0000545
Parent terms: is a occurrent; is a C. elegans life stage occurring during 1.5-fold embryo; part of 1.5-fold embryo Ce

Genes expressed at this stage: WBPaper00040986 (56):
- alr-1 (Homeobox ARX homolog alr-1)
- ama-1 (DNA-directed RNA polymerase II subunit RPB1)
- attf-4 (AT hook-containing protein attf-4)
- C25D7.10 (TPT domain-containing protein)
- C50F7.5 (Basic proline-rich protein)
- cdc-5L (Cell division cycle 5-like protein)
- ceh-16 (Homeobox protein engrailed-like ceh-16)
- ceh-21 (Homeobox protein ceh-21)
- ceh-41 (Homeobox domain-containing protein)
- ceh-43 (Homeobox domain-containing protein;Homeobox protein ceh-43)
- ceh-6 (Homeobox protein ceh-6)
- cep-1 (Transcription factor cep-1)
- cnd-1 (Neurogenic differentiation factor 1)
- dhhc-10 (Palmitoyltransferase)
- die-1 (C2H2-type domain-containing protein)
- dsl-1 (Delta-like protein dsl-1)
- egl-27 (Egg-laying defective protein 27;GATA-type domain-containing protein)
- egl-5 (Homeobox protein egl-5)
- elt-1 (GATA-type domain-containing protein;Transcription factor elt-1)
- elt-6 (Transcription factor elt-6)
- eor-1 (C2H2-type domain-containing protein;Zinc finger protein)
- F21D5.9 (C2H2-type domain-containing protein)
- fkh-4 (Forkhead box protein fkh-4)
- gadr-1 (pseudo)
- ges-1 (Gut esterase 1)
- glp-1 (glp-1/Notch intracellular domain)
- lin-26 (Transcription factor lin-26)
- lin-39 (Homeobox protein lin-39)
- lsy-27 (Zinc finger protein lsy-27)
- mab-5 (Homeobox protein mab-5)
- madf-10 (MADF domain-containing protein)
- mnm-2 (Zinc finger protein mnm-2)
- moe-3 (CCCH-type zinc finger protein moe-3)
- myrf-2 (Myelin regulatory factor homolog 2, N-terminal)
- nfyb-1 (Nuclear transcription factor Y subunit nfyb-1)
- nhr-171 (Nuclear receptor domain-containing protein)
- nhr-23 (Nuclear hormone receptor family member nhr-23)
- nhr-25 (Nuclear hormone receptor family member nhr-25)
- nhr-49 (NR LBD domain-containing protein;Nuclear hormone receptor family member nhr-49)
- nhr-68 (NR LBD domain-containing protein;Nuclear hormone receptor family member nhr-68)
- nhr-69 (Nuclear hormone receptor family member nhr-69)
- pal-1 (Homeobox protein pal-1)
- pgp-3 (Multidrug resistance protein pgp-3)
- pha-4 (Defective pharyngeal development protein 4)
- R144.3 (C2H2-type domain-containing protein)
- rad-54.L2 (Helicase ARIP4;Helicase ATP-binding domain-containing protein)
- rbm-26 (C3H1-type domain-containing protein;RRM domain-containing protein)
- saeg-2 (Suppressor of activated egl-4 protein 2)
- sdz-28 (BTB domain-containing protein)
- sup-37 (C2H2-type domain-containing protein)
- swsn-7 (ARID domain-containing protein;SWI/SNF chromatin remodeling complex subunit swsn-7)
- tbx-8 (T-box transcription factor tbx-8)
- tps-2 (Alpha,alpha-trehalose-phosphate synthase;Trehalose-6-phosphate phosphatase C-terminal domain-containing protein)
- ttx-3 (LIM/homeobox protein ttx-3)
- unc-130 (Forkhead box protein unc-130)
- zip-8 (bZIP transcription factor 8)
